# nucleoside triphosphate catabolic process

Organism: Canis lupus familiaris
Source: Gene Ontology annotations
Aspect: biological process
Evidence codes: IBA biological aspect of ancestor; IEA electronic annotation

The chemical reactions and pathways resulting in the breakdown of a nucleoside triphosphate, a compound consisting of a nucleobase linked to a deoxyribose or ribose sugar esterified with triphosphate on the sugar.

Genes annotated directly (2):
- ENPP1 (ectonucleotide pyrophosphatase/phosphodiesterase 1): involved in, IBA; IEA
- ENPP3 (ectonucleotide pyrophosphatase/phosphodiesterase 3): involved in, IBA; IEA

Genes annotated directly: involved in, IEA (5):
- DCTPP1 (dCTP pyrophosphatase 1)
- SMPDL3A (sphingomyelin phosphodiesterase acid like 3A)
- A0A8I3MSK5
- A0A8I3RXP1
- ITPA (inosine triphosphatase)

Further genes annotated to more specific terms (1):
ENTPD7

Identifier: GO:0009143
Synonyms: nucleoside triphosphate breakdown; nucleoside triphosphate catabolism; nucleoside triphosphate degradation
Parent terms: is a catabolic process; is a nucleoside triphosphate metabolic process
Child terms with annotated genes: CTP catabolic process (1); UTP catabolic process (1)
